# BIOCARTA_ERAD_PATHWAY

Organism: Mus musculus
Source: MSigDB 2026.2.Mm, BioCarta pathways

ERbassociated degradation (ERAD) Pathway

Members (14):
- Canx (calnexin)
- Cul1 (cullin 1)
- Edem1 (ER degradation enhancer, mannosidase alpha-like 1)
- Fbxo2 (F-box protein 2)
- Ganab (alpha glucosidase 2 alpha neutral subunit)
- Man1a (mannosidase 1, alpha)
- Man2b1 (mannosidase 2, alpha B1)
- Mogs (mannosyl-oligosaccharide glucosidase)
- Rbx1 (ring-box 1)
- Sae1 (SUMO1 activating enzyme subunit 1)
- Sec61a1 (SEC61 translocon subunit alpha 1)
- Skp1 (S-phase kinase-associated protein 1)
- Uba2 (ubiquitin-like modifier activating enzyme 2)
- Ube2i (ubiquitin-conjugating enzyme E2I)
